microRNA set: MAPK11
Species: Homo sapiens
Database: miEAA, NPInter mature

microRNAs (7):
hsa-miR-19b-2-5p, hsa-miR-184, hsa-miR-2113, hsa-miR-19b-1-5p, hsa-miR-19a-3p, hsa-miR-143-3p, hsa-miR-34b-3p
